# melanosome

Organism: Canis lupus familiaris
Source: Gene Ontology annotations
Aspect: cellular component
Evidence codes: IBA biological aspect of ancestor; IEA electronic annotation; ISS sequence or structural similarity

A tissue-specific, membrane-bounded cytoplasmic organelle within which melanin pigments are synthesized and stored. Melanosomes are synthesized in melanocyte cells.

Genes annotated directly (6):
- ATP1A1 (ATPase Na+/K+ transporting subunit alpha 1): located in, IEA; ISS
- RAB1A (RAB1A, member RAS oncogene family): located in, IEA; ISS
- RAB27A (RAB27A, member RAS oncogene family): is active in, IBA | located in, ISS; IEA
- RAB38 (RAB38, member RAS oncogene family): is active in, IBA
- TFRC (transferrin receptor): located in, IEA; ISS
- TYR (tyrosinase): is active in, IBA | located in, IEA; ISS

Genes annotated directly: located in, IEA (42):
A0A8I3MH27, A0A8I3N4W0, A0A8I3RU45, A0A8I3S8W0, ANKRD27, ANXA6, APOE, ATP6V0A1, ATP6V1B2, CALU, CAPG, CD63, CNP, CTSD, DNAJC5, ERP29, GANAB, GCHFR, HSP90AA1, HSP90AB1, ITGB1, LAMP1, LOC119873859, MFSD12, MMP14,
MMP16, MYH11, MYO7A, MYRIP, NCSTN, P4HB, PDCD6IP, PDIA3, PDIA4, PPIB, RAB17, RAB32, RAB35, SLC1A4, SLC1A5, SLC24A5, TMEM33

Genes annotated directly: is active in, IBA | located in, IEA (5):
DCT, MLANA, MREG, PMEL, TYRP1

Genes annotated directly: located in, ISS; IEA (8):
HSP90B1, RAB2A, RAB5A, RAB5C, RAB9A, RAC1, RAN, TPP1

Further genes annotated to more specific terms (12):
GPR143, TH, TPCN2, SLC45A2, ATP7A, DTNBP1, BACE2, RAB7A, ABCB6, CANX, CTNS, OCA2

Identifier: GO:0042470
Parent terms: is a pigment granule
Child terms with annotated genes: melanosome membrane (19)
